Organism: Homo sapiens
Source: KEA3, PhosD.All library
Content: substrates predicted by PhosD

Predicted substrates (149):
ASAP2, CSK, PIK3CB, LYN, PAK1, PRKCA, PDGFRB, STAT3, CBL, FGR, BLK, MST1R, SHC3, MAPK8, INPP5D, SPTA1, BTK, LRRK1, PIK3CA, EPHB1, TRIM8, CBLL1, PRKCZ, FLT3, GSK3A,
SORBS3, PRKCD, SH3BP2, PRKDC, ZAP70, ABL2, MTOR, PDGFRA, STAT1, EPHA8, ABL1, SPTAN1, TRAF6, MYLK, NCK1, PRKCB, MAPK3, INSR, CBLC, RAF1, TRAF4, CAPN1, GRB10, FGFR2, CDKL2,
PAK2, FYB1, ACTN1, EPHA2, GRB2, CHUK, NCK2, YES1, MAPK14, MET, SHANK2, PTPN6, CRKL, PLCB1, MYO1E, BLNK, SNX18, MAPK1, SH3PXD2A, SORBS2, ITK, RASGRP3, MACF1, BCAR1, PIK3R2,
GRK2, CD2AP, PRKCQ, MAP3K11, ASAP1, TRIM41, TRIM21, SH3KBP1, SHC1, SYK, SRC, RET, SH3GL3, CTTN, TEK, SH2B2, SLA, IKBKB, ITCH, AKT3, SORBS1, AXL, PTK2, BCR, DBNL,
PTPN11, UBASH3B, SLA2, LTK, KDR, ABI1, KIT, NTRK1, LCP2, OSTF1, PTK2B, EGFR, CBLB, HCK, TYK2, PDPK1, NCF4, FER, VAV1, VAV2, TNS4, STAT5A, HDAC6, SH3GL2, IRAK1,
IGF1R, PLCG1, LCK, SQSTM1, ITSN1, FYN, TJP1, CSF1R, GRAP2, ITSN2, CHD3, INPPL1, UBASH3A, FGD1, TNK2, FLT1, STAP2, PIK3R1, ERBB2, CRK, STAT5B, GRB7, FNBP1, ARHGEF7

Kinase: DDR2 (discoidin domain receptor tyrosine kinase 2)
